Organism: Canis lupus familiaris
Source: Gene Ontology annotations
Aspect: molecular function
Evidence codes: IBA biological aspect of ancestor; IEA electronic annotation

Genes annotated directly (1):
- GALT (galactose-1-phosphate uridylyltransferase): enables, IEA; IBA

GO term: UDP-glucose:hexose-1-phosphate uridylyltransferase activity
Catalysis of the reaction: alpha-D-galactose 1-phosphate + UDP-D-glucose = alpha-D-glucose 1-phosphate + UDP-D-galactose.
Identifier: GO:0008108
Parent terms: is a uridylyltransferase activity
